Organism: Homo sapiens
Source: MSigDB 2026.2.Hs, BioCarta pathways

Members (28):
KNG1, SLC7A1, CALM2, PRKACG, BDKRB2, PDE3A, NOS3, TNNI1, PRKAR1A, HSP90AA1, VEGFA, PRKAR1B, CAV1, RYR2, CHRM1, PDE3B, FLT1, AKT1, ACTA1, PRKAR2A, KDR, PRKAR2B, CALM1, CALM3, FLT4,
CHRNA1, PRKACB, PDE2A

Gene list: BIOCARTA_NO1_PATHWAY
Actions of Nitric Oxide in the Heart. Nitric oxide (NO) has a number of important physiological actions in the cardiovascular system. In the heart, NO plays role in keeping the vessels patent via vasodilation and prevention of platelet aggregation. It also plays an important role in regulating the force and rate of contraction. In vivo NO is released by shear stress of ligands that increase intracellular Ca2+ in endothelial cells. The increase intracellular Ca2+ activates nitric oxide synthase III (NOSIII) by promoting the binding of Ca/Calmodulin to the enzyme. NOSIII, which is resident in the Golgi complex, is transported together with caveolin-1 to the caveolae at the plasma membrane via vesicles. Shear stress signals via a potassium channel and the cytoskeleton, which results in tyrosine phosphorylation of specific proteins, activation of phosphatidylinositol 3-kinase, and subsequently in activation of Akt kinase. Akt activation by shear stress but also by VEGF activates NOSIII by serine phosphorylation, which increases the affinity of NOSIII for calmodulin. After agonist binding at the plasma membrane, NOSIII-activating receptors translocate to caveolae. VEGF receptor signals via its tyrosine kinase domain. Furthermore, agonist receptors activate calcium channels of the endoplasmic reticulum (ER) via phospholipase C and inositol 1,4,5-trisphosphate. This calcium flux induces binding of calmodulin to NOSIII, whereas the NOSIII-caveolin-1 interaction is disrupted. At the same time, NOSIII is translocated into the cytosol. On binding of calmodulin, NOSIII generates NO, is enhanced by the interaction with Hsp90. Once activated, NOSIII catabolizes L-arginine to NO, which diffuses out of the cell. NO stimulates guanylate (G-) cyclase and increases cGMP levels. cGMP activates cGMP-dependent protein kinase (PKG), cGMP-inhibited phosphodiesterase (PDEIII), and cGMP-stimulated phosphodiesterase (PDEII). PKG may reduce the force and rate of contraction, possibly by phosphorylating troponin I or by phosphorylating phospholamban. PDEIII is inhibited by the increases in cGMP brought about by NO. This may result in an increase in cAMP and cAMP-dependent protein kinase (PKA). PKA in turn activates Ca2+ channels, countering the effects of PKG. In contrast, cGMP may stimulate PDEII, reduce cAMP levels and PKA activity, and thereby reduce Ca2+ channel activity. Ach, acetylcholine. CAT-1, cationic amino acid transporter.
